Drugs and their targets in the Therapeutic Target Database (DSigDB)
Organism: Homo sapiens
Each line gives the genes, then the name.

inhibitor of HTR1A, HTR2A -> Lysergide
multitarget of HTR1A, HTR2A; agonist of HTR1A, HTR2A; drug s of HTR1A, HTR2A -> Bimt 17
multitarget of HTR1A, HTR2A; agonist of HTR1A, HTR2A; drug s of HTR1A, HTR2A -> 1-pentofuranosylpyrimidine-2,4(1H,3H)-dione
multitarget of HTR1A, SIGMAR1; agonist of HTR1A, SIGMAR1; drug s of HTR1A, SIGMAR1 -> OPC-14523
multitarget of HTR1A, SIGMAR1; agonist of HTR1A, SIGMAR1; drug s of HTR1A, SIGMAR1 -> Naluzotan
antagonist of HTR1B -> 172854-55-6
agonist of HTR1B; drug s of HTR1B -> naratriptan
agonist of HTR1B -> Mosapride citrate
agonist of HTR1B -> SB236057
inhibitor of HTR1B, HTR1D -> CHEMBL355517
multitarget of HTR1B, HTR1D; agonist of HTR1B, HTR1D; drug s of HTR1B, HTR1D -> Frovatriptan
inhibitor of HTR1B, HTR1D -> CHEMBL50492
inhibitor of HTR1B, HTR1D -> CHEMBL297660
inhibitor of HTR1B, HTR1D -> CHEMBL292779
inhibitor of HTR1B, HTR1D -> CHEMBL521235
inhibitor of HTR1B, HTR1D -> CHEMBL129661
antagonist of HTR1B; inhibitor of HTR1B, HTR1D -> 180083-23-2
antagonist of HTR1B, HTR1D; multitarget of HTR1B, HTR1D; drug s of HTR1B, HTR1D -> AC1O6SNF
inhibitor of HTR1B, HTR1D -> CHEMBL116092
multitarget of HTR1B, HTR1D; agonist of HTR1B, HTR1D; drug s of HTR1B, HTR1D -> zolmitriptan
agonist of HTR1B, HTR1D; drug s of HTR1B, HTR1D -> Almotriptan
multitarget of HTR1B, HTR1D; agonist of HTR1B, HTR1D; drug s of HTR1B, HTR1D -> Eletriptan
inhibitor of HTR1B, HTR1D -> CHEMBL49048
antagonist of DRD2, HTR1B, HTR4; drug s of DRD2, HTR1B, HTR4; multitarget of HTR1B, HTR4 -> Fluphenazine decanoate
inhibitor of HTR1D -> CHEMBL160344
inhibitor of HTR1D -> 3-Methoxyamphetamine
inhibitor of HTR1D -> CHEMBL420965
inhibitor of HTR1D -> 2,5-Dimethoxyamphetamine
inhibitor of HTR1D -> CHEMBL348140
agonist of HTR1D; drug s of HTR1D -> rizatriptan
inhibitor of HTR1D -> CHEMBL80691
inhibitor of HTR1D -> CHEMBL60146
inhibitor of HTR1D -> CHEMBL296161
inhibitor of HTR1D -> (3-Chloro-phenyl)-piperazin-1-yl-methanone
inhibitor of HTR1D -> CHEMBL71033
inhibitor of HTR1D -> CHEMBL156974
inhibitor of HTR1D -> CHEMBL80775
inhibitor of HTR1D -> CHEMBL9669
inhibitor of HTR1D -> 1,2,3,4-Tetrahydro-2-naphthylamine
agonist of HTR1D; drug s of HTR1D -> sumatriptan
